Organism: Homo sapiens
Source: Enrichr library Rare Diseases GeneRIF Gene Lists
Set type: genes associated with a disease
Resource: https://www.ncbi.nlm.nih.gov/gene/about-generif

Genes (27):
- CCL11 (C-C motif chemokine ligand 11)
- CRH (corticotropin releasing hormone)
- EDNRB (endothelin receptor type B)
- F3 (coagulation factor III, tissue factor)
- FOXP3 (forkhead box P3)
- FUT2 (fucosyltransferase 2 (H blood group))
- GRINA (glutamate ionotropic receptor NMDA type subunit associated protein 1)
- HLA-A (major histocompatibility complex, class I, A)
- HLA-B (major histocompatibility complex, class I, B)
- HLA-DRB1 (major histocompatibility complex, class II, DR beta 1)
- HP (haptoglobin)
- HSPD1 (heat shock protein family D (Hsp60) member 1)
- IGHA1 (immunoglobulin heavy constant alpha 1)
- IL10 (interleukin 10)
- IL17A (interleukin 17A)
- IL31 (interleukin 31)
- IL36RN (interleukin 36 receptor antagonist)
- ITGB1 (integrin subunit beta 1)
- ITGB3 (integrin subunit beta 3)
- ITGB4 (integrin subunit beta 4)
- MYO9B (myosin IXB)
- SELE (selectin E)
- SELL (selectin L)
- TGM1 (transglutaminase 1)
- TGM2 (transglutaminase 2)
- TGM3 (transglutaminase 3)
- TGM6 (transglutaminase 6)

Gene set: Duhring Brocq disease
